Organism: Homo sapiens
Source: Gene Ontology annotations
Aspect: cellular component
Evidence codes: IDA direct assay; IEA electronic annotation; IMP mutant phenotype; ISS sequence or structural similarity; NAS non-traceable author statement

Genes annotated directly (6):
- RAP2A (RAP2A, member of RAS oncogene family): is active in, IDA PMID:15953419; IMP PMID:15953419
- ABR (ABR activator of RhoGEF and GTPase): part of, ISS
- IQSEC2 (IQ motif and Sec7 domain ArfGEF 2): is active in, IDA PMID:27009485; IMP PMID:27009485
- GRIA1 (glutamate ionotropic receptor AMPA type subunit 1): located in, NAS PMID:30872532
- BCR (BCR activator of RhoGEF and GTPase): is active in, IEA | part of, ISS
- GRIA2 (glutamate ionotropic receptor AMPA type subunit 2): located in, NAS PMID:30872532

Genes annotated directly: is active in, IEA (89):
- GRM1 (glutamate metabotropic receptor 1)
- SYP (synaptophysin)
- WNT5A (Wnt family member 5A)
- P2RX3 (purinergic receptor P2X 3)
- ATG5 (autophagy related 5)
- PLPPR4 (phospholipid phosphatase related 4)
- PFN2 (profilin 2)
- CALM3 (calmodulin 3)
- RHOB (ras homolog family member B)
- MYO6 (myosin VI)
- NOTCH1 (notch receptor 1)
- ADCY1 (adenylate cyclase 1)
- ACTB (actin beta)
- MYO9A (myosin IXA)
- STAT3 (signal transducer and activator of transcription 3)
- SNX27 (sorting nexin 27)
- CDH11 (cadherin 11)
- PLAT (plasminogen activator, tissue type)
- BSN (bassoon presynaptic cytomatrix protein)
- ITGB1 (integrin subunit beta 1)
- PRKCI (protein kinase C iota)
- DVL1 (dishevelled segment polarity protein 1)
- FBXL20 (F-box and leucine rich repeat protein 20)
- CPLX1 (complexin 1)
- PRSS12 (serine protease 12)
- CACNG3 (calcium voltage-gated channel auxiliary subunit gamma 3)
- ITPR1 (inositol 1,4,5-trisphosphate receptor type 1)
- EFNB2 (ephrin B2)
- SYN2 (synapsin II)
- SHANK1 (SH3 and multiple ankyrin repeat domains 1)
- NTNG1 (netrin G1)
- GABRB1 (gamma-aminobutyric acid type A receptor subunit beta1)
- CADM1 (cell adhesion molecule 1)
- SYN1 (synapsin I)
- STX4 (syntaxin 4)
- TNR (tenascin R)
- CTNNB1 (catenin beta 1)
- PTPRS (protein tyrosine phosphatase receptor type S)
- WNT7A (Wnt family member 7A)
- GHSR (growth hormone secretagogue receptor)
- DCC (DCC netrin 1 receptor)
- GSG1L (GSG1 like)
- MAPK9 (mitogen-activated protein kinase 9)
- UBE2I (ubiquitin conjugating enzyme E2 I)
- ROCK1 (Rho associated coiled-coil containing protein kinase 1)
- GHRL (ghrelin and obestatin prepropeptide)
- EEA1 (early endosome antigen 1)
- PRKAR1B (protein kinase cAMP-dependent type I regulatory subunit beta)
- ADORA3 (adenosine A3 receptor)
- NTNG2 (netrin G2)
- CHRM1 (cholinergic receptor muscarinic 1)
- DGKI (diacylglycerol kinase iota)
- PPP3R1 (protein phosphatase 3 regulatory subunit B, alpha)
- STX3 (syntaxin 3)
- SLC1A1 (solute carrier family 1 member 1)
- PAFAH1B1 (platelet activating factor acetylhydrolase 1b regulatory subunit 1)
- ACTG1 (actin gamma 1)
- CACNG2 (calcium voltage-gated channel auxiliary subunit gamma 2)
- RALA (RAS like proto-oncogene A)
- NEFH (neurofilament heavy chain)
- HIP1 (huntingtin interacting protein 1)
- PCDH8 (protocadherin 8)
- NEFL (neurofilament light chain)
- SLC16A7 (solute carrier family 16 member 7)
- LRFN2 (leucine rich repeat and fibronectin type III domain containing 2)
- GABBR1 (gamma-aminobutyric acid type B receptor subunit 1)
- FYN (FYN proto-oncogene, Src family tyrosine kinase)
- PTN (pleiotrophin)
- SLC30A1 (solute carrier family 30 member 1)
- CAMK2A (calcium/calmodulin dependent protein kinase II alpha)
- INA (internexin neuronal intermediate filament protein alpha)
- ADRB1 (adrenoceptor beta 1)
- NETO1 (neuropilin and tolloid like 1)
- PPFIA1 (PPFI scaffold protein A1)
- LRRTM2 (leucine rich repeat transmembrane neuronal 2)
- STX1A (syntaxin 1A)
- LRRC4C (leucine rich repeat containing 4C)
- CASK (calcium/calmodulin dependent serine protein kinase)
- SYNGR1 (synaptogyrin 1)
- ADORA2B (adenosine A2b receptor)
- CAPZB (capping actin protein of muscle Z-line subunit beta)
- GIPC1 (GIPC PDZ domain containing family member 1)
- SYNPO (synaptopodin)
- EPHA4 (EPH receptor A4)
- ARHGDIA (Rho GDP dissociation inhibitor alpha)
- IQSEC1 (IQ motif and Sec7 domain ArfGEF 1)
- RAB11A (RAB11A, member RAS oncogene family)
- EPHA7 (EPH receptor A7)
- APBA2 (amyloid beta precursor protein binding family A member 2)

Complexes and other annotated entities (1):
- GluA1-GluA2 AMPA receptor complex: located in, NAS PMID:30872532

GO term: Schaffer collateral - CA1 synapse
A synapse between the Schaffer collateral axon of a CA3 pyramidal cell and a CA1 pyramidal cell.
Identifier: GO:0098685
Parent terms: is a synapse
